Disease: Multiple Chronic Conditions
Species: Homo sapiens
Database: DisGeNET, all sources
UMLS: C3266262
Class: Disease or Syndrome

Score 0.1 to 0.3 (8):
- EGFR (epidermal growth factor receptor)
- MDM4 (MDM4 regulator of p53)
- ABCC1 (ATP binding cassette subfamily C member 1 (ABCC1 blood group))
- MSH3 (mutS homolog 3)
- ABCB1 (ATP binding cassette subfamily B member 1)
- TP53 (tumor protein p53)
- ABCG2 (ATP binding cassette subfamily G member 2 (JR blood group))
- TBC1D9 (TBC1 domain family member 9)

Score below 0.1, mostly text-mined (920):
ALB, CD274, TNF, BCL2, VEGFA, LRRK2, APOE, ERBB2, IFNG, TGM2, SLCO6A1, GSTK1, LINC01672, AKT1, KLK3, BAG1, SARDH, PIK3CA, AIMP1, SUMF2, COPD, ABL1, ACTB, AGRP, BRCA1,
BRCA2, CD9, CDKN2A, CFTR, CTNNB1, IL2, IL6, PLAG1, PROS1, SRL, TFPI, NR1I2, ARTN, ADIPOQ, NPEPPS, HPGDS, PSAT1, ALK, AR, ASL, BRAF, CALCR, CALR, CD34, CPB2,
NQO1, DMD, EZH2, FN1, GAPDH, GRN, HLA-A, HLA-B, IL3, CXCL8, IL10, IL17A, KARS1, KRAS, NOS3, PRKN, PIK3CB, PIK3CD, PIK3CG, MAP2K7, SARS1, SET, SLC6A8, SPP1, SYT1,
CXCR4, KL, OTOF, ABCB6, PATJ, SLC9A6, NBEAL2, ACAD8, SARS2, HDAC8, MUL1, AZIN2, CBLL2, GADL1, MIR193A, SFTPA1, ABO, ADM, ANXA2, APEX1, APOB, APOC3, ATR, BAX, BCHE,
BDNF, CEACAM1, BMI1, BSG, C1QBP, CASP3, CAT, CD6, MS4A1, CD28, SCARB1, CD44, CDK1, CDK9, CDX2, CETP, CISH, ABCC2, CP, CTAG1B, CYP3A4, DAZ1, ACE, DYRK1A, EGF,
GCG, GFAP, GPLD1, GSTP1, HDAC1, HGF, HLA-DRB1, HMOX1, HSPD1, IFNA1, IFNA13, IGF1, IL1B, IL18, STMN1, LEP, LGALS3, MCL1, MET, MMP2, MMP7, MSD, MYC, NHS, OPRD1,
FURIN, PAEP, SERPINA1, PITX2, PKD1, MAP2K1, PRNP, PSEN1, PTGS2, PTX3, REN, RET, CCL2, SLAMF1, SSX2, SS18, STAT3, TERT, TGFB1, THBS1, TTN, TYMS, VHL, YY1, AIMP2,
CDK2AP1, DYSF, ABCC3, MPDZ, PROM1, MSC, PPIG, NR2E3, GADD45G, CRIPTOP6, PAXIP1, PDZD2, SF3B1, PART1, NOC2L, FGF21, TDP2, ERAP1, KRT20, CCHCR1, KIDINS220, KLHL1, GRHL3, PALB2, NANOG,
ATAD1, OPN4, RSS, ASXL1, CTAG1A, SGMS1, MIR21, SSX2B, SYCE1L, LOC102723971, A2M, SERPINA3, ABCA1, ABCA4, ACACA, ACHE, ACLY, ACR, ACTG1, ACTG2, ADCY8, PARP1, ADRA1A, ADRA2B, AGT,
NR0B1, AKT2, ALDH3A1, ALOX5, ALPI, ALPP, ERGIC1, AMY1A, AMY1B, AMY1C, AIRE, XIAP, APOC2, APP, AQP9, ABCC6, ATP2A3, BAK1, CCND1, BCL3, BCL9, TNFRSF17, BCR, BGLAP, BGN,
BID, BLM, BMP2, BRS3, BTK, TSPO, SERPING1, MYRF, CARS1, CASP9, CASR, RUNX1, CBL, CCND2, CCNT1, CD8A, CD14, CD19, CD80, CD36, CD47, CD48, CD53, CD69, CDH1,
CDKN1A, CDR2, CEACAM5, CES1, CTSC, CHEK1, CHRM3, CLU, CLN3, COL7A1, COL11A2, COMT, SLC31A1, CRH, CRP, CRYGD, CRYZ, CSE1L, CTBP2, CTF1, CCN2, CTNS, CTNND1, CTSB, CYBB,
CYP1A1, CYP1B1, CYP2B6, CYP2D6, CYP27A1, DARS1, DAXX, DCC, DCT, DDC, DECR1, CFD, DHCR24, DHFR, DMRT1, DNA2, DNASE1, DNMT1, DNMT3B, DNTT, DPP4, DRD4, DRD5, DSP, EDA,
EDNRA, EGR3, ELAVL2, EMP1, ENO2, ENPEP, EPAS1, EPHA1, EPO, ERCC1, ERCC2, EREG, ESR1, ETV4, EWSR1, EXT2, F2RL2, F3, ACSL1, FAH, FKTN, FGF2, FHIT, FHL2, FOXM1,
FOXO1, FLNA, FLT3, FLT4, NR5A1, FUS, FYN, G6PD, XRCC6, GATA1, GCGR, GJA1, GJB2, GLI2, GLI3, GLP1R, GPD1, GPI, UTS2R, GPR42, GPT, GRB7, GRIA3, GRM5, GRP,
PDIA3, GSR, GSTM1, GSTT1, GZMB, HDLBP, HFE, HGFAC, HIF1A, HK2, HLA-DMA, HLA-DPB1, HMGB1, HNRNPC, HNRNPL, HOXD@, HP, HPRT1, HRH2, HSF1, HSPA4, HSPA5, HSPA8, DNAJB1, HTR3A,
IAPP, ICAM1, ID3, IDH2, IDUA, IFNA2, IGFBP3, IGHE, IGL, IL1A, IL4R, IL7, ILK, ING2, INS, ITGAM, ITGB2, JAK2, ANOS1, KCNK2, KCNK3, KDR, KISS1, KRT14, LAG3,
LCN2, LDHA, LDLR, LGALS1, LMX1B, LRP1, LRP2, LSAMP, LY6E, LYZ, EPCAM, MAD2L1, MAOB, MAX, MBL2, MC5R, MCAM, MCM2, CD46, KITLG, MGMT, MITF, MLH1, CD200, MPO,
MPZ, MSR1, MST1R, MTHFR, MTM1, NR4A2, MTX1, MMUT, MVD, MXI1, MYCN, MYD88, NBN, NUCLEOLIN, NDN, NEB, SEPTIN2, NEO1, NF1, NFE2L2, NFKB1, NME1, NOS2, NOTCH1, SLC11A2,
NRAS, NRGN, NTHL1, ROR1, OCRL, TNFRSF11B, OPRL1, OPRM1, PEBP1, PCSK6, PAFAH1B1, PDC, PDE4B, POLA1, PDZK1, PECAM1, PIGF, PIM1, PIN1, PKD2, PLA2G4A, PLAT, PLEC, PLK1, PLP1,
PMP22, PMS2, POLR2B, POU2F1, POU2F2, PRB1, PRKCA, MAPK3, PRTN3, PTEN, PTHLH, PTK7, PTPN6, PTPRC, RAD51, RAF1, RAN, RANBP2, RARS1, RELA, BRD2, ROS1, RPS19, RTN2, S100A8,
S100A9, S100A12, S100B, SAFB, SATB1, ATXN2, SCD, SCN5A, CCL5, XCL1, CX3CL1, SDHB, SDHD, SELL, SRSF1, SHBG, SI, PMEL, SIM2, SIPA1, SKIL, SLC1A3, SLC1A5, SLC2A2, SLC6A4,
SLC8A1, SLC9A3, SLC14A1, SLC22A1, SLC22A2, SMARCA1, SMN1, SMN2, SMS, SNAI1, SNCA, FSCN1, SNRPB2, SNRPN, SOAT1, SOD1, SORD, SPARC, SRM, SRPK1, SST, SSTR4, SURF1, SYCP1, SYN1,
TAL1, TAP1, TAT, TBX5, TEF, TGFA, TH, THAS, THPO, TK2, TLR1, TLR2, TLR3, TMSB4X, TNNI3, TNXB, TOP1, TOP2A, CRISP2, TRP-AGG2-6, TRPC6, TSC1, TSC2, TSG101, TSPY1,
TWIST1, TXNRD1, TYR, TYROBP, UBE3A, SUMO1, UCP2, UGT2B15, VDAC1, BEST1, VTN, VWF, XDH, XK, YWHAE, TRIM25, LRP8, DEK, PLA2G7, ARHGEF5, PSCA, GLRA3, CUBN, ANC, PABPN1,
SLC14A2, MIA, TAM, BAP1, BCAR3, LTBP4, NR0B2, SORBS2, TP63, HSD17B6, AKR1C3, SOCS1, DYNLL1, TRIM24, GGH, PROZ, SQSTM1, CPNE1, TIMELESS, SNURF, MGAM, SELENBP1, SOCS3, PKD2L1, CCRL2,
TAAR5, AIP, RGN, SMC3, SLC28A1, EXO1, PCSK7, LPAR2, ZBED1, DLG5, IL32, PDLIM7, NHERF2, SLC22A6, NHERF1, FHL5, HAND2, ROCK2, EEF1E1, CXCL14, BCAR1, GOSR2, RBM39, FAM53B, NOS1AP,
MTSS1, BMS1, HEPH, HNRNPDL, CASP8AP2, BCL2L11, SH2D3C, USH1C, TSPAN2, TRAP1, ATP6AP2, ABCC4, SIGMAR1, TNIP1, SIRPB1, AKR1A1, RACK1, CPQ, IFITM3, FST, ATG7, CXCR6, CTCF, SEPTIN9, GJB6,
PPARGC1A, COPS8, TMED2, SDS, IL24, WWP1, WWP2, TPPP, ADAMTS13, RASSF1, CHEK2, HRH3, CHP1, SP140, TREX1, PNKP, PARK7, ACKR5, ACOT7, NLRP1, MLXIP, CARD8, SBNO2, KLRK1, MMRN1,
PDZRN3, STAB1, FBXW11, DNAJC13, SYNM, MAU2, ATP13A2, GRIP1, TARDBP, BRD4, SLC39A14, SMUG1, AMACR, BACE1, PLA2G15, MOB4, WWTR1, CHMP2B, SENP6, MYCBP, SLC17A5, MYOF, HAVCR1, LAMP3, CACYBP,
EIF2AK1, DISC1, GPKOW, APEX2, PRPF19, GIT1, FLVCR1, ATAD2, MYLIP, CDIP1, TLX3, FOXP3, GAL, CRBN, PLA1A, ADA2, IL17D, LRP1B, TREM2, WNT4, TET2, PGPEP1, DARS2, MSL2, SBNO1,
MOB1A, SLC47A1, ZNF654, CHDH, KLK15, STAB2, NLRP2, NDC1, CHFR, NGLY1, CISD1, ACSS2, MYDGF, ALG1, PARD3, CCL28, RAD18, LXN, SLC12A9, ACKR3, CD248, DAZ4, PELI1, BIRC6, NLN,
HACE1, ANKRD36B, TTTY2, SLC28A3, STRA6, CLEC7A, GORASP1, ACBD3, WNK1, CUEDC2, CARS2, USB1, EHMT1, CSPP1, NHERF4, PNPLA3, PDCD1LG2, CLPTM1L, SPATA16, MAGT1, PRAM1, BLTP1, TRAF7, CARD11, MAML2,
SPZ1, ACCS, GPT2, HDGFL2, HAVCR2, ORAI1, SLC22A16, TSLP, PYGO2, RSAD2, MTG1, NAF1, PRDM6, CLEC6A, TXNRD3, NLRP3, DCD, RBM45, CD200R1, NRSN1, LYPD4, PLB1, BTLA, LRATD2, PRUNE2,
DDX53, RLS1, STT3B, PRSS55, C9orf72, MARCHF8, GPRC6A, SLC29A4, IL27, EPGN, NUTM1, NCR3, DPY19L2, CAVIN1, LINC00996, NSMCE2, MSL1, ACTBL2, ASPG, SMIM20, SMIM10L2A, PRSS57, CIMT, MIR122, MIR127,
MIR155, MIR196A2, MIR199A1, MIR199A2, MIR205, MIR22, MIR27B, MIR29A, MIR34A, MIR34B, POTEKP, ERVK-7, H2AB1, CISD2, ERVK-8, POTEM, SMIM10L2B, SNORD118, TSPY3, CCR2, SFTPA2, ZGLP1, MIR216B, MUPP, PRINS,
TSPY10, HOTTIP, LINC00963, TMX2-CTNND1, KLRC4-KLRK1, FWS, COMMD3-BMI1, ERVK-10, ERVK-9, ERVK-21, ERVK-18, ERVK-25, ERVK-24, SCHLAP1, ROR1-AS1, MYMX, PCAT14, ERVK-19, H3P19, H3P10
